Set: H322 Mitochondria M2 30609389
Species: Homo sapiens
Database: Enrichr library SubCell BarCode
Set type: proteins located in a subcellular compartment
Resource: http://www.subcellbarcode.org/

Genes (336):
ABCB10, ABCB7, ABCB8, ABHD18, ADCK1, ADCK2, AFG3L2, AGK, AGPAT5, AIFM1, AKIP1, ANTKMT, APOO, APOOL, ARMC1, ARMC10, ARMCX3, ATAD1, ATAD3A, ATAD3B, ATP5F1A, ATP5F1B, ATP5F1C, ATP5F1D, ATP5ME,
ATP5MG, ATP5MJ, ATP5MK, ATP5PB, ATP5PD, ATP5PF, ATP5PO, ATPSCKMT, BAK1, BCL2L13, BCS1L, BDH1, BNIP3, C15orf61, CARD19, CBR4, CCDC127, CCDC51, CCDC90B, CCSAP, CEBPZOS, CEP120, CEP128, CEP152, CEP57,
CEP70, CHCHD3, CHCHD6, CHDH, CISD1, COA1, COA3, COMTD1, COQ10B, COQ2, COQ8A, COQ8B, COX10, COX11, COX14, COX16, COX18, COX20, COX4I1, COX5A, COX5B, COX6B1, COX6C, COX7A2, COX7A2L,
COX7B, COXFA4, COXFA4L3, CPT1A, CYB5R1, CYC1, CYP27C1, DHODH, DHRS2, DMAC2, DMAC2L, DNAJA3, DNAJC11, DNAJC19, DNAJC28, DNAJC30, DNAJC4, ECSIT, ETFDH, EXD2, EXOG, FAM162A, FAXC, FBXL4, FIS1,
FOXRED1, FUNDC1, FUNDC2, GDAP1, GHITM, GPAM, GPD2, GTPBP8, HADHA, HADHB, HAX1, HCCS, HEMK1, HSDL1, HYLS1, IMMP1L, IMMT, KMO, KRT82, LETM1, LETMD1, LRRIQ1, MAIP1, MAOA, MARCHF5,
MAVS, MCAT, MCL1, MCU, MCUB, MCUR1, MFF, MFN1, MFN2, MGST3, MICOS13, MICU1, MICU2, MICU3, MIEF1, MIGA1, MIMS1, MIMS2, MISO1, MPC2, MPV17, MRPL14, MRS2, MT-CO1, MT-CO2,
MT-CO3, MT-ND1, MT-ND2, MT-ND3, MT-ND4, MT-ND5, MTARC2, MTCH1, MTCH2, MTFP1, MTFR1, MTFR1L, MTFR2, MTNAP1, MTPAP, MTX1, MTX2, MTX3, MUL1, MYO19, NDUFA10, NDUFA11, NDUFA12, NDUFA13, NDUFA2,
NDUFA5, NDUFA6, NDUFA8, NDUFA9, NDUFAF1, NDUFAF2, NDUFAF3, NDUFAF4, NDUFAF6, NDUFB1, NDUFB10, NDUFB11, NDUFB3, NDUFB4, NDUFB5, NDUFB6, NDUFB7, NDUFB8, NDUFB9, NDUFC1, NDUFC2, NDUFS1, NDUFS2, NDUFS3, NDUFS4,
NDUFS5, NDUFS6, NDUFS7, NDUFS8, NDUFV1, NDUFV2, NDUFV3, NLRX1, NME3, NNT, NT5C3A, OCIAD1, OCIAD2, ODF2, OMA1, OPA1, OXA1L, PARL, PARS2, PDF, PET117, PGAM5, PGS1, PHB1, PHB2,
PISD, PLGRKT, PNPLA4, PNPLA8, POC1B, POC5, PPOX, PRODH, RDH13, RHOC, RHOT1, RHOT2, RMDN2, RMDN3, RMND1, ROMO1, SAMM50, SCO1, SCO2, SDHA, SDHB, SDR39U1, SERAC1, SETD9, SFXN1,
SFXN3, SFXN4, SFXN5, SIRT3, SLC25A1, SLC25A10, SLC25A11, SLC25A12, SLC25A13, SLC25A15, SLC25A16, SLC25A19, SLC25A20, SLC25A21, SLC25A22, SLC25A23, SLC25A24, SLC25A25, SLC25A29, SLC25A3, SLC25A30, SLC25A33, SLC25A35, SLC25A4, SLC25A40,
SLC25A43, SLC25A44, SLC25A46, SLC25A5, SLC25A51, SLC25A6, SLC30A9, SMIM12, SPG7, SQOR, STOML2, SURF1, SYNJ2BP, TAMM41, TCAIM, TFAM, TIMM17A, TIMM17B, TIMM21, TIMM22, TIMM29, TIMM44, TIMM50, TIMMDC1, TMEM11,
TMEM126A, TMEM126B, TMEM141, TMEM143, TMEM160, TMEM177, TMEM223, TMEM65, TMEM70, TMLHE, TOMM20, TOMM22, TOMM40, TOMM5, TOMM7, TOMM70, TRABD, TRAK1, TRMT2B, TSPO, UQCC1, UQCC3, UQCC4, UQCC5, UQCC6,
UQCRB, UQCRC1, UQCRC2, UQCRFS1, UQCRH, UQCRQ, USP30, VDAC1, VDAC2, VDAC3, YME1L1
